Curated Gene Ontology annotations of one organism
Evidence codes: IDA direct assay

2',3'-cyclic GMP-AMP synthase activity (molecular function, GO:0061501)
- cGLR (Cyclic GMP-AMP synthase-like receptor): enables, IDA PMID:37379839

double-stranded DNA binding (molecular function, GO:0003690)
- cGLR: enables, IDA PMID:37379839

Organism: Aethina tumida
